Regulator: mmu-miR-369-3p
Species: Mus musculus
Database: RegNetwork

Targets (578):
Cdk19 Akap12 Afap1l2 Nrbf2 Adam10 Trp53inp1 Tead3 Spag9 Tmem117 Zeb2 Pex12 Sec61b Usp14 Ttc39b Scn2b Khdrbs2 Sp3 Prpf40a Patl1 Nefm Zeb1 Capza1 9530068E07Rik Pde4b Vegfc
Adgrl2 Tnrc6a Rassf5 Mbnl2 Wfdc15a Nr3c1 Macf1 Rbpj 1700018B24Rik Fam120c Dse Adcy1 Jade1 Bace1 Xpr1 Slc15a5 Mmd Brd7 Kctd8 Itsn2 Pak5 Gpc3 Zbtb34 Atp10b Rab39b
Mal2 Nop58 Osbpl11 Gpn3 Cdc42 Sppl2a Ube3c Epn2 Zic2 Sun2 Tle4 Aff4 Bcas1 Lrp1 Rasef Zfr Arhgap6 Srsf10 Gria1 Cdkn1a Slc15a2 BC031353 Thbs3 Vstm2a Sestd1
Egln1 Gjc1 Cep41 Bbs9 Tet2 Dleu7 Ino80d Ptprg Larp1 Tnrc6b Kcnj14 Nkx2-2 Mtcp1 Ccl4 Nap1l1 Relch Slc6a11 Spryd7 Pappa2 Hnrnpab Abr Agap1 Nadk2 Sertad2 Rai1
Klhl24 Cnbp Drd1 Rapgef2 Pdp1 Pcdha9 Dlc1 Mon1b Ncbp3 Rnf13 4930447C04Rik Ttpal Dr1 Fnbp1l Ythdf3 Ppp2r5c Mapk6 Lin54 Mbnl1 Moxd1 Zfp14 Evi5 Atad2b Mbtd1 Cmas
Fezf1 Rbm26 Hoxd8 Slc39a12 Cpne8 Cdyl2 Plcxd3 Pcdha11 E2f7 Gpr65 Ddx3y Bloc1s4 Taok1 Prdm1 Nfat5 Rp1 Pmepa1 Cebpa Babam2 Hnrnph3 Notum Cep290 Ccdc51 Rnf11 Pitx2
Tln1 AU019823 Zfp521 Cdc27 Grb10 Nup93 Mup21 Lrba Hapstr1 Slc6a5 Krt14 Lmbrd2 Cntn4 Ndfip1 Tbc1d12 Lrrk2 Cdk14 Mms22l Dcx Gpr85 Pcdha10 Sfswap Ube3a Gas5 Tet3
St8sia4 Sema3e Zfhx4 Msi2 Ubap2l Plk4 Pcdhac1 Ptgr3 Fzd5 Gpr37 Lrp1b Vwc2l Maip1 Ltn1 Slc6a1 Pcdh20 Rbm27 Flrt3 Gabrb3 Slc20a1 Rabgap1l Mgat3 Eya1 Ppp2r3a Hcfc1
Pou4f1 Rorb Tut4 Gclc Trim2 1110004F10Rik Psmd7 Usp54 Tlx3 Crk Capza2 Nrcam Prdm15 Ncoa6 Cnot2 Numbl Yes1 Grpel2 Zfp281 Fbxw11 Ube2e2 Serf1 Pigp Elovl2 Pttg1ip
Cltc Pcdhac2 Ube2d3 Nbr1 Srpk2 Mknk1 Peli1 Foxo1 Pde4dip Wwtr1 Hoxa1 Rec114 Mettl3 Ece1 Eps8l2 Gsk3b Atp11c Yaf2 Rasa2 Plxnc1 Ier5 Foxg1 Faf2 Esm1 Zfp827
Ncoa3 Dmd Tfap2c Pnrc1 Zfp37 Mcph1 Trappc8 Rtn4 Mex3b Bicd2 Ppp4r2 Nxt2 Dnajc6 Dlgap1 Ar 9030619P08Rik Pptc7 Plppr1 Pdpk1 Crebrf Rfx4 Myo9a Rab8b Cask Abi1
Pax6 Paxip1 Ccnl1 Sp1 Cebpb Onecut2 Nptx1 Hecw1 Ubap1 Ptpn14 Map2 Acbd3 Ro60 Rsf1 Nlrp4b Txnrd1 Cd2ap Nrxn1 Prl7a1 Oat Fam98b Cdh20 Esrp1 Plppr4 Cdc42bpg
Polk Wsb1 Med13 Trank1 Arid2 Frmpd4 Phip Zkscan2 Atmin Gopc Ugcg Icam5 L3hypdh Rnf38 Adipoq Ltbp1 Foxd3 St8sia2 Tulp4 Hao1 Jtb Pnisr Cdh2 Hsph1 Trnt1
Nubpl Mblac2 Pkd2 Reln Nipa2 AU022751 Ptk7 Catsper4 Efemp1 Kat6a Gapt Btc Lhx9 Lats2 Slc17a1 Elovl5 B3galnt1 Prrx2 Syt4 Stau2 Gprasp1 Nxf3 Spag7 Sirt1 Ppp2r2c
Has3 Sf3b1 Hlf Pdzd11 Qki Pdhx Wbp4 Sel1l Gfra2 Tnfrsf10b Rnf44 Sppl3 Frmd6 Nr2f2 Pianp Akirin2 Eva1a Zfpm2 Trappc10 Eif3a Eif4e2 Limk1 Cep20 BC034902 Nemf
Rsbn1 Fignl1 Cobll1 Ttc9c Uchl3 Stk17b Braf Tmem230 Sema5a Mbtps2 Ppm1d Arhgap28 Lrrc17 Ppfibp1 Cep350 Ankrd40 Efnb2 Smarca1 Sltm Caprin2 Tcf4 Marcks Pcdha12 Ythdf1 Vsnl1
Nr4a2 Fnip2 Pcdh7 Kif20a Shisa6 Smyd4 Baz2b Elmod1 Zfp423 Inhbb Aspa Lcorl Dll1 Trit1 Meis1 Arfip1 Zbtb43 Git2 Plxna2 Ncoa2 Ogfrl1 Rab11fip2 Poc1b Yipf4 Zdhhc17
Asxl2 Gm11992 Adamts6 Lhx5 Cog3 Zmynd8 Spag5 Fyb1 Arid4a Pth2r Stk39 Pikfyve Bmper Dusp19 Acvr2a Mecp2 Rps6ka6 Gse1 Bex3 Stambp Adnp Gpr82 Rfc1 B230354K17Rik Nudt11
Oxr1 Lpin1 Asb3 Rgs7bp Kmt2c Cd28 Golga1 Prr14l Amfr Cbx4 Tmem200a Herc4 Ifng Klhl4 Coq10b Sez6 Hes1 Uvrag Htr4 Styk1 Larp4b Hdgfl3 Zdhhc9 Htr2c Spam1
Lin7b Stx7 Rab1 Pcdh19 Zkscan8 Fyn Lrrc36 Il10 Fam135a Macir Cfl2 Zfp46 Supt20 Afg3l2 Calcrl Vezf1 Mob4 Taf5 Ap2a1 Gucy2f Tbc1d9 Zfand6 Ppp3r1 Ski Phtf2
Dcbld2 Defb12 Rab3gap2 Rraga Stxbp5 Adamts19 Mga Dnajb5 Ttc8 Ric1 Irf2 Smad7 4933409K07Rik Kmt2a Fnip1 Cpeb3 Lats1 BC024479 Flt1 Scn5a Ythdf2 Marchf6 Zswim6 Ptch1 Intu
Sephs1 Zfp831 Nf1 Fggy Rbm25 Ccng2 Bkgd Cxxc4 Hdhd2 Pkia Unc5c Etv5 Bbx Tmem65 Srsf5 Ep300 Gpc5 Hhla1 Immp2l Ppp1r9a Pde10a Dennd5a Klf10 Dtwd1 Cbx1
Rbfox3 Ptpn12 Glrb Ap1s2 Rapgef6 Rag1 Nfib Setd2 Nfia Ddx46 Fgf12 Mtmr12 Twsg1 Rbm33 Nlgn1 Crtap Creb1 Clic4 St3gal3 Wasl Dip2c Nr6a1 Plppr5 Lyve1 Scml2
Acsl3 Ccl7 Psmd9
